Therapeutic Target Database, successful target

Drugs by highest clinical status
Approved: Levobunolol (antagonist); Dipivefrin (antagonist); Ajmalicine (modulator); Atenolol (antagonist); Protokylol Hydrochloride (modulator); Bretylium (antagonist); Carteolol (agonist); Betaxolol (antagonist); Esmolol (antagonist); Propranolol (antagonist); Epinephrine (agonist); Sotalol (antagonist); Nadolol (modulator); Timolol (antagonist); Arbutamine (stimulator); Anisodamine (modulator); Norepinephrine (stimulator); Levobetaxolol (antagonist); Pindolol (antagonist); Acebutolol (antagonist); Metoprolol (antagonist); Dobutamine (agonist); Bisoprolol (antagonist); Practolol (antagonist); Metipranolol (antagonist); Penbutolol (antagonist); Oxprenolol (antagonist); Nebivolol (antagonist); Anisodine (modulator); Isoproterenol (agonist)
Phase 2/3: BUCINDOLOL (modulator)
Phase 2: BRL 35135 (agonist); COR-1 (antagonist)
Phase 1/2: Galnobax (agonist)
Phase 1: L-796568 (inhibitor); YM-16151-4 (modulator)
Withdrawn from market: Alprenolol (antagonist); Bethanidine (antagonist)
Terminated: Cetamolol (modulator); L-755507 (inhibitor)
Investigative: Cebutolol (antagonist); CGP 20712A (antagonist); (R,S)-(-)-fenoterol (inhibitor); (R,R)-(-)-fenoterol (inhibitor); Carazolol (agonist); 1-(1H-Indol-4-yloxy)-3-phenethylamino-propan-2-ol (inhibitor); Dichloroisoproterenol (inhibitor); [3H]CGP12177 (inhibitor); 1-(2-isopropylphenoxy)-3-morpholinopropan-2-ol (inhibitor); 1-(2-allylphenoxy)-3-morpholinopropan-2-ol (inhibitor); (+/-)-nantenine (inhibitor); 4-(4-butylpiperidin-1-yl)-1-o-tolylbutan-1-one (inhibitor)

Function: Beta-adrenergic receptors mediate the catecholamine-induced activation of adenylate cyclase through the action of G proteins. This receptor binds epinephrine and norepinephrine with approximately equal affinity. Mediates Ras activation through G(s)-alpha- and cAMP-mediated signaling.
Class: GPCR rhodopsin
Synonyms: Beta-1 adrenoreceptor; Beta-1 adrenoceptor; Beta-1 adrenergic receptor; B1AR; ADRB1R
Gene: ADRB1
Target: Adrenergic receptor beta-1 (ADRB1)
